Organism: Homo sapiens
Source: miEAA, miRPathDB GO Biological process mature

microRNAs (11):
- hsa-miR-10b-5p
- hsa-miR-107
- hsa-miR-744-5p
- hsa-miR-429
- hsa-miR-27b-3p
- hsa-miR-186-5p
- hsa-miR-140-5p
- hsa-miR-101-3p
- hsa-miR-185-5p
- hsa-miR-106a-5p
- hsa-miR-223-3p

microRNA set: neuroblast proliferation
